histone H4K12 deacetylase activity, hydrolytic mechanism
Macaca mulatta, Gene Ontology annotations

Catalysis of the reaction: histone H4 N6-acetyl-L-lysine (position 12) + H2O = histone H4 L-lysine (position 12) + acetate. This reaction represents the removal of an acetyl group from lysine at position 12 of the histone H4 protein.

Identifier: GO:0140937
Synonyms: histone deacetylase activity (H4-K12 specific); histone H4-K12 deacetylase activity
Parent terms: is a histone H4K deacetylase activity; is a histone deacetylase activity, hydrolytic mechanism
Aspect: molecular function
Evidence codes: IEA electronic annotation

Genes annotated directly (1):
- SIRT1 (sirtuin 1): enables, IEA
